Gene set: PMC4496176-oncotarget-06-8687-s002.xls-breast down-regulated-Unnamed 57
Species: Homo sapiens
Database: Enrichr library Rummagene signatures
Study: PMC4496176
Set type: gene sets mined from supplementary tables of open-access papers
Resource: https://rummagene.com/

Labelled down (12):
ALPG ALPI ALPL ALPP DHFR DHFR2 FPGS GCH1 GGH PTS QDPR SPR
